# regulation of phosphatidylinositol 3-kinase/protein kinase B signal transduction

Organism: Sus scrofa
Source: Gene Ontology annotations
Aspect: biological process
Evidence codes: IBA biological aspect of ancestor; IEA electronic annotation

Any process that modulates the frequency, rate or extent of phosphatidylinositol 3-kinase/protein kinase B signal transduction.

Genes annotated directly (6):
- DIPK2A (divergent protein kinase domain 2A): involved in, IBA; IEA
- INPP4A (inositol polyphosphate-4-phosphatase type I A): involved in, IBA
- INPP4B (inositol polyphosphate-4-phosphatase type II B): involved in, IBA
- PPP1R16B (protein phosphatase 1 regulatory subunit 16B): involved in, IBA; IEA
- PTEN (phosphatase and tensin homolog): involved in, IBA
- PTPN13 (protein tyrosine phosphatase non-receptor type 13): involved in, IBA; IEA

Genes annotated directly: involved in, IEA (7):
- CEP55 (centrosomal protein 55)
- FBXL2 (F-box and leucine rich repeat protein 2)
- MTOR (mechanistic target of rapamycin kinase)
- NTRK2 (neurotrophic receptor tyrosine kinase 2)
- RAPGEF3 (Rap guanine nucleotide exchange factor 3)
- RCN3 (reticulocalbin 3)
- RRAS (RAS related)

Further genes annotated to more specific terms (126):
ADRA2A, ADRA2C, ADTRP, AGT, AMBRA1, ARRB2, AXL, BAG4, CALCR, CBL, CCDC88A, CCL19, CD19, CHI3L1, CPNE1, CSF1R, CSF2, CSF3, DAB2IP, DDR2, EGF, ENG, EPHA7, EPHA8, ERFE,
EXTL3, F2R, F2RL1, FAM110C, FERMT2, FGFR1, FGFR3, FGR, FLT1, FN1, FSHR, GAS6, GATA3, GPER1, HAX1, HBEGF, HCLS1, HCST, HGF, HPSE, HYAL2, IGF1R, IGF2, IL18, IL1R1,
IL26, INPP5K, INS, IRS2, ITGB1, JAK2, KDR, LAMA1, LEMD2, LEP, LOC100152566, MAZ, MFHAS1, MMP3, MST1R, MSTN, MUL1, NEDD4, NGF, NKX3-1, NOP53, NOX4, NTRK1, NTRK3, OSM,
PDGFB, PDGFC, PDGFD, PDGFRB, PECAM1, PHLDA3, PHLPP1, PIK3AP1, PIK3CB, PIK3CG, PIK3IP1, PIK3R5, PINK1, PIP5KL1, PLXNB1, PPP2CA, PPP2R1A, PROS1, PRR5, PTPN11, PTPN6, PTPRJ, RACK1, RAMP3, RET,
RTN4, RYK, SELP, SEMA3E, SEMA4D, SFRP5, SH2B3, SPRY2, SRC, STAMBP, STOX1, TEK, TGFB1, TGFB2, TGFBR1, THBS1, THPO, TREM2, TSPYL5, TWIST1, TYRO3, UNC5B, VAV1, VAV2, WDR91,
WNT16

Identifier: GO:0051896
Synonyms: regulation of phosphatidylinositol 3-kinase signaling/protein kinase B signal transduction; regulation of PI3K-PKB/Akt pathway; regulation of PI3K/Akt signal transduction; regulation of PI3K/PKB signal transduction
Parent terms: is a regulation of intracellular signal transduction
Regulates: regulates phosphatidylinositol 3-kinase/protein kinase B signal transduction
Child terms with annotated genes: positive regulation of phosphatidylinositol 3-kinase/protein kinase B signal transduction (105); negative regulation of phosphatidylinositol 3-kinase/protein kinase B signal transduction (25)
